# Fanconi anemia complementation group D1

Organism: Danio rerio
Source: Alliance of Genome Resources disease annotations
Evidence codes: IEA electronic annotation

A Fanconi anemia that has material basis in homozygous or compound heterozygous mutation in the BRCA2 gene on chromosome 13q13.

Associated genes (1):
- brca2 (BRCA2 DNA repair associated): implicated via orthology, IEA based on BRCA2 (Hsa), Brca2 (Mmu)

Identifier: DOID:0111089
Synonyms: FAD1; FANCD1
Parent terms: is a autosomal recessive disease; is a Fanconi anemia
